Gene list: Female infertility due to zona pellucida defect ORPHA:404466
Species: Homo sapiens
Database: Enrichr library Orphanet Augmented 2021
Set type: genes associated with a disease
Resource: http://www.orphadata.org/

Genes (103):
- ABCB9 (ATP binding cassette subfamily B member 9)
- ABHD1 (abhydrolase domain containing 1)
- AC007040
- AC008132
- ACP7 (acid phosphatase 7, tartrate resistant (putative))
- ACSF3 (acyl-CoA synthetase family member 3)
- ADGRD2 (adhesion G protein-coupled receptor D2)
- AL365202
- AP006285
- ASZ1 (ankyrin repeat, SAM and basic leucine zipper domain containing 1)
- B3GNT4 (UDP-GlcNAc:betaGal beta-1,3-N-acetylglucosaminyltransferase 4)
- BORCS8 (BLOC-1 related complex subunit 8)
- CARD14 (caspase recruitment domain family member 14)
- CATSPER2 (cation channel sperm associated 2)
- CATSPER2P1 (CATSPER2 pseudogene 1)
- CATSPERG (catsper channel auxiliary subunit gamma)
- CCDC83 (coiled-coil domain containing 83)
- CFAP92 (cilia and flagella associated protein 92 (putative))
- CIDECP1 (CIDEC pseudogene 1)
- CSKMT (citrate synthase lysine methyltransferase)
- CTCFL (CCCTC-binding factor like)
- CTRC (chymotrypsin C)
- CYP4F8 (cytochrome P450 family 4 subfamily F member 8)
- EFCAB5 (EF-hand calcium binding domain 5)
- FAAP24 (FA core complex associated protein 24)
- FAM153CP (family with sequence similarity 153 member C, pseudogene)
- FAM186A (family with sequence similarity 186 member A)
- FBXO24 (F-box protein 24)
- FER1L5 (fer-1 like family member 5)
- FLJ42102
- GABRA6 (gamma-aminobutyric acid type A receptor subunit alpha6)
- GAGE1 (G antigen 1)
- GNRHR2 (gonadotropin releasing hormone receptor 2 (pseudogene))
- GOLGA6L22 (golgin A6 family like 22)
- GTF2IP7 (general transcription factor IIi pseudogene 7)
- HCAR1 (hydroxycarboxylic acid receptor 1)
- HERC2P5 (HERC2 pseudogene 5)
- HERC2P8 (HERC2 pseudogene 8)
- HINFP (histone H4 transcription factor)
- HMGN2P46 (high mobility group nucleosomal binding domain 2 pseudogene 46)
- HYKK (hydroxylysine kinase)
- IZUMO1 (izumo sperm-oocyte fusion 1)
- KCNG4 (potassium voltage-gated channel modifier subfamily G member 4)
- KCNJ14 (potassium inwardly rectifying channel subfamily J member 14)
- KCTD19 (potassium channel tetramerization domain containing 19)
- KIR3DX1 (killer cell immunoglobulin like receptor, three Ig domains X1 (pseudogene))
- KLK2 (kallikrein related peptidase 2)
- LINC00680 (long independently transcribed non-coding RNA 680)
- LTO1 (LTO1 maturation factor of ABCE1)
- MAGEA10 (MAGE family member A10)
- MGAT4EP (MGAT4 family member E, pseudogene)
- MRPS17P1 (mitochondrial ribosomal protein S17 pseudogene 1)
- MYCBPAP (MYCBP associated protein)
- MYO15A (myosin XVA)
- NOX5 (NADPH oxidase 5)
- NPFFR1 (neuropeptide FF receptor 1)
- NUP210L (nucleoporin 210 like)
- OAZ3 (ornithine decarboxylase antizyme 3)
- OR7D2 (olfactory receptor family 7 subfamily D member 2)
- PATE4 (prostate and testis expressed 4)
- PCDHB1 (protocadherin beta 1)
- PDZD7 (PDZ domain containing 7)
- PGBD4 (piggyBac transposable element derived 4)
- PKD1L2 (polycystin 1 like 2 (gene/pseudogene))
- PKD2L2 (polycystin 2 like 2, transient receptor potential cation channel)
- PLEKHD1 (pleckstrin homology and coiled-coil domain containing D1)
- PPIAL4G (peptidylprolyl isomerase A like 4G)
- PPP5D1P (PPP5 tetratricopeptide repeat domain containing 1, pseudogene)
- PRDM7 (PR/SET domain 7)
- PRR34 (PRR34 long non-coding RNA)
- PRSS40A (serine protease 40A (pseudogene))
- RAD51C (RAD51 paralog C)
- RAD51D (RAD51 paralog D)
- RAD9B (RAD9 checkpoint clamp component B)
- RP1L1 (RP1 like 1)
- RPLP0P2 (ribosomal protein lateral stalk subunit P0 pseudogene 2)
- SAG (S-antigen visual arrestin)
- SH2D6 (SH2 domain containing 6)
- SLC14A2 (solute carrier family 14 member 2)
- SLC25A45 (solute carrier family 25 member 45)
- SLC36A3 (solute carrier family 36 member 3)
- SPATA21 (spermatogenesis associated 21)
- SPATA31A7 (SPATA31 subfamily A member 7)
- STKLD1 (serine/threonine kinase like domain containing 1)
- STRC (stereocilin)
- TMC2 (transmembrane channel like 2)
- TMEM210 (transmembrane protein 210)
- TPTE2P2 (TPTE2 pseudogene 2)
- TRIM73 (tripartite motif containing 73)
- TSLIG3C (tRNA splicing ligase complex subunit 3C)
- TSPAN10 (tetraspanin 10)
- USP29 (ubiquitin specific peptidase 29)
- WDR97 (WD repeat domain 97)
- Z97634
- ZC3H11D (zinc finger CCCH-type containing 11D)
- ZNF169 (zinc finger protein 169)
- ZNF556 (zinc finger protein 556)
- ZNF7 (zinc finger protein 7)
- ZNF716 (zinc finger protein 716)
- ZNF774 (zinc finger protein 774)
- ZP1 (zona pellucida glycoprotein 1)
- ZP2 (zona pellucida glycoprotein 2)
- ZP3 (zona pellucida glycoprotein 3)
